GO term: metal ion binding
Species: Candidozyma auris
Database: Gene Ontology annotations
Description: Binding to a metal ion.
Identifier: GO:0046872
Synonyms: metal binding
Parent terms: is a cation binding
Child terms with annotated genes: magnesium ion binding (66); calcium ion binding (38); alkali metal ion binding (2); transition metal ion binding (510)
Aspect: molecular function
Further genes annotated only to more specific terms: 603
Evidence codes: IEA electronic annotation

Genes annotated directly: enables, IEA (91):
B9J08_000037 B9J08_000149 B9J08_000182 B9J08_000528 B9J08_000636 B9J08_000789 B9J08_000873 B9J08_001295 B9J08_001381 B9J08_001452 B9J08_001658 B9J08_001670 B9J08_001742 B9J08_001744 B9J08_001795 B9J08_001914 B9J08_002051 B9J08_002181 B9J08_002294 B9J08_002341 B9J08_002491 B9J08_002587 B9J08_002776 B9J08_002872 B9J08_003272
B9J08_003463 B9J08_003587 B9J08_003689 B9J08_003760 B9J08_003869 B9J08_003973 B9J08_004072 B9J08_004265 B9J08_004292 B9J08_004372 B9J08_004396 B9J08_004495 B9J08_004531 B9J08_004651 B9J08_004824 B9J08_004948 B9J08_005055 B9J08_005269 CJI97_000025 CJI97_000044 CJI97_000154 CJI97_000177 CJI97_000345 CJI97_000435 CJI97_000530
CJI97_000638 CJI97_000855 CJI97_000988 CJI97_001152 CJI97_001223 CJI97_001310 CJI97_001314 CJI97_001543 CJI97_001601 CJI97_001608 CJI97_001652 CJI97_001670 CJI97_001729 CJI97_001764 CJI97_001889 CJI97_002035 CJI97_002332 CJI97_002403 CJI97_002435 CJI97_002611 CJI97_002641 CJI97_002831 CJI97_002879 CJI97_002911 CJI97_003764
CJI97_003941 CJI97_004050 CJI97_004140 CJI97_004328 CJI97_004354 CJI97_004407 CJI97_004435 CJI97_004459 CJI97_004686 CJI97_004711 CJI97_004801 CJI97_004921 CJI97_005032 CJI97_005352 CJI97_005353 SOD6
